microRNA set: peripheral nervous system development (GO:0007422)
Species: Rattus norvegicus
Database: miEAA, GO Annotations indirect mature

microRNAs (4):
rno-miR-9a-5p, rno-miR-29a-3p, rno-miR-450a-5p, rno-let-7d-5p
